methyltransferase activity
Candidozyma auris, Gene Ontology annotations

Catalysis of the transfer of a methyl group to an acceptor molecule.

Identifier: GO:0008168
Parent terms: is a transferase activity, transferring one-carbon groups
Child terms with annotated genes: C-methyltransferase activity (3); N-methyltransferase activity (10); O-methyltransferase activity (3); S-methyltransferase activity (4); RNA methyltransferase activity (22); protein methyltransferase activity (11); S-adenosylmethionine-dependent methyltransferase activity (31); 5,10-methylenetetrahydrofolate-dependent methyltransferase activity (1)
Aspect: molecular function
Evidence codes: IEA electronic annotation

Genes annotated directly: enables, IEA (60):
B9J08_000193, B9J08_000352, B9J08_000393, B9J08_000820, B9J08_000915, B9J08_001430, B9J08_001543, B9J08_001803, B9J08_001879, B9J08_001923, B9J08_002153, B9J08_002531, B9J08_002775, B9J08_002943, B9J08_003098, B9J08_003377, B9J08_003405, B9J08_003454, B9J08_003631, B9J08_003696, B9J08_003846, B9J08_003890, B9J08_003905, B9J08_005069, B9J08_005363,
B9J08_005365, B9J08_005481, CJI97_000151, CJI97_000352, CJI97_000393, CJI97_001000, CJI97_001173, CJI97_001628, CJI97_001766, CJI97_002076, CJI97_002082, CJI97_002464, CJI97_002540, CJI97_002584, CJI97_002618, CJI97_002863, CJI97_002948, CJI97_003016, CJI97_003171, CJI97_003188, CJI97_003452, CJI97_003480, CJI97_003528, CJI97_003704, CJI97_003771,
CJI97_003917, CJI97_003919, CJI97_004116, CJI97_005058, CJI97_005154, CJI97_005333, CJI97_005423, CJI97_005446, CJI97_005448, ERG6

Further genes annotated to more specific terms (39):
- B9J08_003116
- B9J08_003844
- B9J08_002808
- B9J08_004852
- CJI97_000195
- CJI97_000822
- CJI97_005101
- SET2 (histone methyltransferase SET2)
- CJI97_001859
- B9J08_001451
- B9J08_005369
- B9J08_004975
- B9J08_005530
- CJI97_004863
- CJI97_004600
- B9J08_002752
- CJI97_000312
- B9J08_003485
- B9J08_002892
- CJI97_005452
- B9J08_002703
- CJI97_005564
- CJI97_000382
- CJI97_001019
- B9J08_000312
- B9J08_004976
- SET1 (histone methyltransferase SET1)
- B9J08_002537
- CJI97_002053
- B9J08_000999
- B9J08_002508
- B9J08_000754
- CJI97_002756
- DOT1 (histone methyltransferase DOT1)
- B9J08_002381
- B9J08_004323
- CJI97_001416
- B9J08_002973
- CJI97_000838
